Gene list: Migraine with aura
Species: Homo sapiens
Database: Enrichr library PheWeb 2019
Set type: genes mapped to variants associated with a trait
Resource: http://pheweb.sph.umich.edu/

Genes (19):
APBB2, PRKN, CORO6, PRKD1, GABRG3, HYCC1, B3GAT1, AKR1E2, LINGO2, BNC2, MID1IP1, FREM2, ADCY1, GM2A, DNAH17, FAT1, CCDC69, LEMD1, ATP10A
